cerebellar Golgi cell to granule cell synapse
Sus scrofa, Gene Ontology annotations

A synapse formed by a cerebellar Golgi cell synapsing on to a cerebellar granule cell.

Identifier: GO:0099192
Parent terms: is a synapse
Aspect: cellular component
Evidence codes: IEA electronic annotation

Genes annotated directly (1):
- GABRA6 (gamma-aminobutyric acid type A receptor subunit alpha6): is active in, IEA
